# Beilong virus phosphoprotein (gene: P/V/C)

Organism: Homo sapiens
Source: Enrichr library Virus-Host PPI P-HIPSTer 2020
Set type: human proteins that interact, or are predicted to interact, with a virus or viral protein
Resource: http://phipster.org/

Genes (21):
- ANXA6 (annexin A6)
- APOBEC3C (apolipoprotein B mRNA editing enzyme catalytic subunit 3C)
- H2AC1 (H2A clustered histone 1)
- H2AC11 (H2A clustered histone 11)
- H2AC12 (H2A clustered histone 12)
- H2AC14 (H2A clustered histone 14)
- H2AC18 (H2A clustered histone 18)
- H2AC20 (H2A clustered histone 20)
- H2AC21 (H2A clustered histone 21)
- H2AC25 (H2A clustered histone 25)
- H2AC4 (H2A clustered histone 4)
- H2AC6 (H2A clustered histone 6)
- H2AC7 (H2A clustered histone 7)
- H2AJ (H2A.J histone)
- H2AX (H2A.X variant histone)
- H2AZ1 (H2A.Z variant histone 1)
- H2AZ2 (H2A.Z variant histone 2)
- LMX1B (LIM homeobox transcription factor 1 beta)
- MACROH2A1 (macroH2A.1 histone)
- MTSS2 (MTSS I-BAR domain containing 2)
- PIK3R3 (phosphoinositide-3-kinase regulatory subunit 3)
